HEXOBARBITAL
Homo sapiens, DGIdb

Targets (10):
- GRIA2 (glutamate ionotropic receptor AMPA type subunit 2): TEND, TdgClinicalTrial
- GABRA5 (gamma-aminobutyric acid type A receptor subunit alpha5): TEND, TdgClinicalTrial
- GABRA3 (gamma-aminobutyric acid type A receptor subunit alpha3): TEND, TdgClinicalTrial
- GRIK2 (glutamate ionotropic receptor kainate type subunit 2): TEND, TdgClinicalTrial
- GABRA1 (gamma-aminobutyric acid type A receptor subunit alpha1): TEND, TTD, TdgClinicalTrial
- CHRNA7 (cholinergic receptor nicotinic alpha 7 subunit): TEND, TdgClinicalTrial
- GABRA2 (gamma-aminobutyric acid type A receptor subunit alpha2): TEND, TdgClinicalTrial
- GABRA6 (gamma-aminobutyric acid type A receptor subunit alpha6): TEND, TdgClinicalTrial
- GABRA4 (gamma-aminobutyric acid type A receptor subunit alpha4): TEND, TdgClinicalTrial
- CHRNA4 (cholinergic receptor nicotinic alpha 4 subunit): TEND, TdgClinicalTrial
